MyD88-independent toll-like receptor signaling pathway
Homo sapiens, Gene Ontology annotations

A toll-like receptor signaling pathway not relying on the MyD88 adaptor molecule. Toll-like receptors directly bind pattern motifs from a variety of microbial sources to initiate innate an immune response.

Identifier: GO:0002756
Synonyms: MyD88-independent TLR signaling pathway; MyD88-independent toll-like receptor signalling pathway
Parent terms: is a toll-like receptor signaling pathway
Child terms with annotated genes: TRIF-dependent toll-like receptor signaling pathway (11); TRAM-dependent toll-like receptor signaling pathway (3)
Aspect: biological process
Evidence codes: IDA direct assay

Genes annotated directly (1):
- TNIP3 (TNFAIP3 interacting protein 3): involved in, IDA PMID:17088249

Further genes annotated to more specific terms (13):
TICAM2 IRF3 CD300LF TRAF3 CD274 RAB11FIP2 MAP3K7 TICAM1 TRAF6 IKBKB PRKCE TLR4 TLR6
